Organism: Gallus gallus
Source: Gene Ontology annotations
Aspect: biological process
Evidence codes: IEA electronic annotation

Genes annotated directly (1):
- RILP (Rab interacting lysosomal protein): involved in, IEA

GO term: intralumenal vesicle formation
The invagination of the endosome membrane and resulting formation of a vesicle within the lumen of the endosome.
Identifier: GO:0070676
Synonyms: endosome membrane budding
Parent terms: is a vesicle budding from membrane; is a endosome organization
